# phosphatidylinositol-3,4-bisphosphate 4-phosphatase activity

Organism: Gallus gallus
Source: Gene Ontology annotations
Aspect: molecular function
Evidence codes: IBA biological aspect of ancestor; IEA electronic annotation

Catalysis of the reaction: 1-phosphatidyl-1D-myo-inositol 3,4-bisphosphate + H2O = 1-phosphatidyl-1D-myo-inositol 3-phosphate + phosphate.

Genes annotated directly (2):
- INPP4A (inositol polyphosphate-4-phosphatase type I A): enables, IEA; IBA
- INPP4B (inositol polyphosphate-4-phosphatase type II B): enables, IEA; IBA

Identifier: GO:0016316
Parent terms: is a phosphatidylinositol phosphate 4-phosphatase activity; is a phosphatidylinositol-3,4-bisphosphate phosphatase activity
